microRNA set: UACUUCU
Species: Homo sapiens
Database: miEAA, miRBase Seed family mature

microRNAs (1):
- hsa-miR-3682-5p
